# DG(20:4n3/0:0/22:5n3)

Organism: Homo sapiens
Source: Harmonizome dataset HMDB Metabolites of Enzymes
Set type: metabolite
Association: protein-metabolite associations by manual literature curation
Measurement: association by literature curation

Genes (108):
AGK, AKAP13, ARAF, ARHGAP29, ARHGAP45, ARHGEF2, ARHGEF28, AWAT1, AWAT2, BRAF, CDC42BPA, CDC42BPB, CDC42BPG, CDIPT, CDS1, CDS2, CEL, CHPT1, CIT, DAGLA, DAGLB, DEF8, DGAT1, DGAT2, DGAT2L6,
DGKA, DGKB, DGKD, DGKE, DGKG, DGKH, DGKI, DGKK, DGKQ, GAL3ST1, GMIP, KSR1, KSR2, LIPC, LIPE, LIPF, LIPG, LPL, MOGAT1, MOGAT2, MOGAT3, MYO9B, PCYT1A, PGS1, PITPNM1,
PLCB1, PLCB2, PLCB3, PLCB4, PLCD1, PLCD3, PLCD4, PLCE1, PLCG1, PLCG2, PLCH1, PLCH2, PLCZ1, PLEKHM1, PLEKHM3, PLPP1, PLPP2, PLPP3, PNLIP, PNLIPRP1, PNLIPRP2, PNLIPRP3, PNPLA2, PNPLA3, PNPLA4,
PRKCA, PRKCB, PRKCD, PRKCE, PRKCG, PRKCH, PRKCI, PRKCQ, PRKCZ, PRKD1, PRKD2, PRKD3, RAF1, RAPGEF2, RASGRP1, RASGRP2, RASGRP4, RASSF1, ROCK1, ROCK2, SGMS1, SGMS2, SLC27A1, STAC3, TNS2,
TRPC3, TRPC6, TRPC7, UNC13A, UNC13B, UNC13C, VAV2, VAV3

Link: http://www.hmdb.ca/metabolites/HMDB56379
